cobalt ion transmembrane transporter activity
Aspergillus nidulans FGSC A4, Gene Ontology annotations

Enables the transfer of cobalt (Co2+) ions from one side of a membrane to the other.

Identifier: GO:0015087
Parent terms: is a transition metal ion transmembrane transporter activity
Aspect: molecular function
Evidence codes: IBA biological aspect of ancestor

Genes annotated directly (1):
- ANIA_00042 (putative CorA family metal ion transporter): enables, IBA
